Phenotype: granulosa cell layer
Species: Danio rerio
Database: ZFIN single-gene phenotypes, by affected structure or process
Description: Portion of tissue part of the ovarian follicle containing a single layer of granulosa cells that surround the developing oocyte.
Identifier: ZFA:0001112
Synonyms: granulosa cell layers
Parent terms: is a anatomical entity; is a portion of tissue; part of ovarian follicle
Aspect: zebrafish anatomy

Genes whose perturbation gives this phenotype (1):
- amh (anti-Mullerian hormone): (decreased amount) amh<b1375/b1375> (AB) ZDB-PUB-190811-4; (spatial pattern) amh<b1375/b1375> (AB) ZDB-PUB-190811-4
